Organism: Mus musculus
Source: miEAA, miRTarBase mature

microRNAs (4):
mmu-let-7b-5p, mmu-miR-124-3p, mmu-miR-17-5p, mmu-miR-7b-5p

microRNA set: 2022-03-09 00:00:00
